Guide to Pharmacology Chemical Ligands of Receptors
Organism: Homo sapiens
Source: Harmonizome
Chemical ligand-receptor interactions curated by experts

HRH1, HRH2, HRH3, HRH4 (histamine; A 1H-imidazol-4-yl group substituted at position C-4 by a 2-aminoethyl group. (Chemical Entities of Biological Interest Ontology, CHEBI_18295))
CYSLTR1, GPR17 (montelukast; An aliphatic sulfide that has formula C35H36ClNO3S. (Chemical Entities of Biological Interest Ontology, CHEBI_50730))
AR (nilutamide)
HCAR3 (compound 6o [PMID:19524438])
FDFT1 (4-[3-(1-benzofuran-5-yloxy)phenyl]-1-phosphonatobutane-1-sulfonate)
SLC1A1 (NBI-59159)
GHSR (L-692 429)
ADAM17 (BMS-561392)
GPR119 (compound 8g [PMID:21444206])
GNRHR (nafarelin)
TAAR1 (tyramine)
CHRM2 (SCH 57790)
SCN2A (lamotrigine; A member of the class of 1,2,4-triazines in which the triazene skeleton is substituted by amino groups at positions 3 and 5, and by a 2,3-dichlorophenyl group at position 6. (Chemical Entities of Biological Interest Ontology, CHEBI_6367))
FPR1 (cyclosporin H)
VDR (2MD)
C5AR1 (CHIPS)
ESR1 (clomiphene; A tertiary amine that has formula C26H28ClNO. (Chemical Entities of Biological Interest Ontology, CHEBI_3752))
AR (fluoxymesterone; An anabolic androgenic steroid that has formula C20H29FO3. (Chemical Entities of Biological Interest Ontology, CHEBI_5120))
ACHE, BCHE (physostigmine; An indole alkaloid that has formula C15H21N3O2. (Chemical Entities of Biological Interest Ontology, CHEBI_27953))
SSTR2, SSTR3, SSTR5 (vapreotide)
GRPR (neuromedin C (pig))
MTNR1A, MTNR1B (5-HEAT)
MCHR1 (compound 2 [PMID:11375253])
HRH1, HTR2A (thiothixene)
LTB4R2 (15S-HETE; An optically active form of 15-HETE having 15(S)-configuration.. (Chemical Entities of Biological Interest Ontology, CHEBI_15558))
PTGER3, PTGFR, TBXA2R (I-BOP)
MS4A1 (rituximab)
PDE11A, PDE5A (tadalafil)
P2RY2, P2RY4 (denufosol)
SSTR2, SSTR3, SSTR5 (lanreotide)
